Organism: Xenopus tropicalis
Source: Gene Ontology annotations
Aspect: biological process
Evidence codes: IBA biological aspect of ancestor; ISS sequence or structural similarity

Genes annotated directly (3):
- cep63 (centrosomal protein 63kDa): involved in, IBA
- deup1 (deuterosome assembly protein 1): involved in, IBA
- plk4 (polo like kinase 4): acts upstream of or within, ISS

GO term: de novo centriole assembly involved in multi-ciliated epithelial cell differentiation
Centriole assembly in which a centriole arises de novo by a process involving an electron-dense structure known as a deuterosome, rather than by duplication of an existing centriole, and occurring as part of multi-ciliated epithelial cell differentiation.
Identifier: GO:0098535
Synonyms: de novo centriole assembly via deuterosome
Parent terms: is a de novo centriole assembly; part of multi-ciliated epithelial cell differentiation
